# PMC2639448__F1

Organism: Homo sapiens
Source: Harmonizome dataset PFOCR Pathway Figure Associations 2024
Set type: pathway
Association: protein-pathway associations extracted from figures in published literature
Measurement: association by literature curation

Intrafollicular predictors and regulators of oocyte quality within the oocyte-somatic cell regulatory loop (Pathway Figure Optical Character Recognition, )

Genes (9):
PTGS2, SMAD2, GREM1, BMP15, HAS2, SMAD1, SMAD3, SMAD5, GDF9

Study: PMC2639448
Link: https://pfocr.wikipathways.org/figures/PMC2639448__F1.html
